selenocysteine biosynthetic process (GO:0016260)
Homo sapiens, miEAA, GO Annotations indirect mature

microRNAs (72):
- hsa-miR-1227-3p
- hsa-miR-1228-3p
- hsa-miR-1301-3p
- hsa-miR-193b-3p
- hsa-miR-19a-3p
- hsa-miR-19b-3p
- hsa-miR-218-5p
- hsa-miR-221-3p
- hsa-miR-24-3p
- hsa-miR-3064-5p
- hsa-miR-3122
- hsa-miR-3197
- hsa-miR-342-3p
- hsa-miR-34b-3p
- hsa-miR-3665
- hsa-miR-3672
- hsa-miR-383-3p
- hsa-miR-3913-5p
- hsa-miR-3924
- hsa-miR-3929
- hsa-miR-3976
- hsa-miR-4284
- hsa-miR-4446-5p
- hsa-miR-4464
- hsa-miR-4478
- hsa-miR-4484
- hsa-miR-4485-5p
- hsa-miR-450a-1-3p
- hsa-miR-455-5p
- hsa-miR-4649-3p
- hsa-miR-4659a-5p
- hsa-miR-4659b-5p
- hsa-miR-4666a-5p
- hsa-miR-4679
- hsa-miR-4748
- hsa-miR-4793-3p
- hsa-miR-484
- hsa-miR-485-5p
- hsa-miR-508-5p
- hsa-miR-5087
- hsa-miR-5580-3p
- hsa-miR-5690
- hsa-miR-615-3p
- hsa-miR-627-5p
- hsa-miR-6504-5p
- hsa-miR-6512-3p
- hsa-miR-6513-5p
- hsa-miR-653-3p
- hsa-miR-653-5p
- hsa-miR-657
- hsa-miR-665
- hsa-miR-6720-5p
- hsa-miR-6746-5p
- hsa-miR-6758-5p
- hsa-miR-6765-5p
- hsa-miR-6771-5p
- hsa-miR-6849-3p
- hsa-miR-6856-5p
- hsa-miR-6864-3p
- hsa-miR-6878-5p
- hsa-miR-6884-5p
- hsa-miR-6885-3p
- hsa-miR-7160-5p
- hsa-miR-766-3p
- hsa-miR-7703
- hsa-miR-7977
- hsa-miR-8068
- hsa-miR-8081
- hsa-miR-873-3p
- hsa-miR-887-5p
- hsa-miR-924
- hsa-miR-937-5p
